# PMC8057695-NIHMS1684392-supplement-6.csv--Table S5 Kinase And Transcriptome Changes In IR And Reversed By NVP-2 Or BRD4i INSR

Organism: Homo sapiens
Source: Enrichr library Rummagene kinases
Set type: gene sets mined from supplementary tables of open-access papers
Resource: https://rummagene.com/

Genes (81):
ADCK5, AKT1, AKT2, ATM, ATR, AURKA, BRAF, BTK, C8orf44-SGK3, CDK1, CDK14, CDK16, CDK19, CDK2, CDK4, CDK5, CDK7, CDK9, CHEK1, CHEK2, CSK, EPHB1, ERN1, FER, FRK,
GSK3A, GSK3B, IKBKB, ILK, INSR, IRAK4, KSR1, MAP3K20, MARK2, MARK3, MARK4, MASTL, MLKL, NEK1, NEK11, NEK3, NEK7, NEK9, NIM1K, NUAK2, OBSCN, OXSR1, PAK2, PAN3, PASK,
PDPK1, PDPK2P, PKN1, PLK1, PRKDC, PTK2B, ROCK1, ROCK2, SGK3, SIK3, SLK, SMG1, SNRK, SRPK1, STK10, STK11, STK24, STK25, STK3, STK38, STK4, TAOK1, TBK1, TEC, TLK1,
TLK2, TP53RK, TYRO3, ULK3, WNK1, ZAP70

Study: PMC8057695
